Organism: Homo sapiens
Source: MSigDB 2026.2.Hs, KEGG MEDICUS pathways

Members (20):
- TUBB2B (tubulin beta 2B class IIb)
- TUBB2A (tubulin beta 2A class IIa)
- TUBA1C (tubulin alpha 1c)
- TUBA1A (tubulin alpha 1a)
- TUBA3C (tubulin alpha 3c)
- TUBB6 (tubulin beta 6 class V)
- TUBA8 (tubulin alpha 8)
- KATNA1 (katanin catalytic subunit A1)
- TUBA1B (tubulin alpha 1b)
- TUBB3 (tubulin beta 3 class III)
- TUBA3E (tubulin alpha 3e)
- TUBA3D (tubulin alpha 3d)
- TUBB4B (tubulin beta 4B class IVb)
- KATNB1 (katanin regulatory subunit B1)
- TUBB (tubulin beta class I)
- TUBB1 (tubulin beta 1 class VI)
- TUBA4A (tubulin alpha 4a)
- TUBB8 (tubulin beta 8 class VIII)
- TUBB4A (tubulin beta 4A class IVa)
- SPAST (spastin)

Gene set: KEGG_MEDICUS_REFERENCE_SEVERING_OF_MICROTUBULE_SPAST_KATN
Pathway Definition from KEGG: SPAST,(KATNA1+KATNB1) -| (TUBA+TUBB). Severing of microtubule, SPAST/KATN. Pathway ID: N01839. Pathway type: Reference. Pathway class: nt06541 Cytoskeleton in neurons.
Exact source: N01839
